Organism: Homo sapiens
Source: CellMarker 2.0
Tissue: Ovary
Condition: Ovarian Cancer

Marker genes (19):
- NANOG (Nanog homeobox): review (PMID 33188876)
- POU5F1 (POU class 5 homeobox 1): reported as OCT4; review (PMID 25940879, 33188876)
- CD44 (CD44 molecule (IN blood group)): experiment (PMID 32739873, 33172933, 34163033); review (PMID 25940879, 33188876, 34272152); single-cell sequencing (PMID 28111004)
- EPCAM (epithelial cell adhesion molecule): experiment (PMID 32739873); review (PMID 33188876)
- BMI1 (BMI1 proto-oncogene, polycomb ring finger): review (PMID 25940879, 33188876)
- ALDH1A3 (aldehyde dehydrogenase 1 family member A3): single-cell sequencing (PMID 28111004)
- ALCAM (activated leukocyte cell adhesion molecule): reported as CD166; review (PMID 33188876, 34272152)
- ALDH: experiment (PMID 21480217, 32739873); review (PMID 32194856)
- MYD88 (MYD88 innate immune signal transduction adaptor): single-cell sequencing (PMID 28111004)
- ABCG2 (ATP binding cassette subfamily G member 2 (JR blood group)): review (PMID 25940879, 33188876); single-cell sequencing (PMID 28111004)
- CD24 (CD24 molecule): experiment (PMID 33087324); review (PMID 25940879, 33188876); single-cell sequencing (PMID 28111004)
- Nestin: review (PMID 25940879, 33188876)
- ALDH1A1 (aldehyde dehydrogenase 1 family member A1): reported as ALDH1; experiment (PMID 32243841); review (PMID 25940879, 33188876, 34272152); single-cell sequencing (PMID 28111004)
- ALDH1A2 (aldehyde dehydrogenase 1 family member A2): single-cell sequencing (PMID 28111004)
- PROM1 (prominin 1): reported as CD133; experiment (PMID 21480217, 32739873, 33087324, 33172933, 34163033); review (PMID 25940879, 32194856, 33188876, 34272152); single-cell sequencing (PMID 28111004)
- PEG10 (paternally expressed 10): experiment (PMID 34775482)
- LGR5 (leucine rich repeat containing G protein-coupled receptor 5): experiment (PMID 32243841)
- KIT (KIT proto-oncogene, receptor tyrosine kinase): reported as CD117; review (PMID 25940879, 33188876, 34272152); single-cell sequencing (PMID 28111004)
- SOX2 (SRY-box transcription factor 2): experiment (PMID 33172933, 34163033); review (PMID 25940879)

Cell type: Cancer stem cell, Ovary, Ovarian Cancer
Papers: Expression of aldehyde dehydrogenase and CD133 defines ovarian cancer stem cells. International journal of cancer 2011 (PMID 21480217) | Nestin as a marker of cancer stem cells. Cancer science 2015 (PMID 25940879) | Single cell sequencing reveals heterogeneity within ovarian cancer epithelium and cancer associated stromal cells. Gynecologic oncology 2017 (PMID 28111004) | An evolving paradigm of cancer stem cell hierarchies: therapeutic implications. Theranostics 2020 (PMID 32194856) | Developing Organoids from Ovarian Cancer as Experimental and Preclinical Models. Stem cell reports 2020 (PMID 32243841) | Tonicity-responsive enhancer-binding protein promotes stemness of liver cancer and cisplatin resistance. EBioMedicine 2020 (PMID 32739873) | Peritoneal Spread of Ovarian Cancer Harbors Therapeutic Vulnerabilities Regulated by FOXM1 and EGFR/ERBB2 Signaling. Cancer research 2020 (PMID 33087324) | Frizzled-7 Identifies Platinum-Tolerant Ovarian Cancer Cells Susceptible to Ferroptosis. Cancer research 2020 (PMID 33172933)
